mitochondrial large ribosomal subunit
Macaca mulatta, Gene Ontology annotations

The larger of the two subunits of a mitochondrial ribosome. Two sites on the ribosomal large subunit are involved in translation: the aminoacyl site (A site) and peptidyl site (P site).

Identifier: GO:0005762
Parent terms: is a organellar large ribosomal subunit; is a mitochondrial protein-containing complex; part of mitochondrial ribosome
Aspect: cellular component
Evidence codes: IBA biological aspect of ancestor; IEA electronic annotation

Genes annotated directly: part of, IBA; IEA (26):
- MRPL28 (mitochondrial ribosomal protein L28)
- MRPL41 (mitochondrial ribosomal protein L41)
- MRPL54 (mitochondrial ribosomal protein L54)
- MRPL49 (mitochondrial ribosomal protein L49)
- MRPL36 (mitochondrial ribosomal protein L36)
- MRPL11 (mitochondrial ribosomal protein L11)
- MRPL17 (mitochondrial ribosomal protein L17)
- MRPL50 (mitochondrial ribosomal protein L50)
- MRPL16 (mitochondrial ribosomal protein L16)
- MRPL30 (mitochondrial ribosomal protein L30)
- MRPL22 (mitochondrial ribosomal protein L22)
- MRPL21 (mitochondrial ribosomal protein L21)
- MRPL3 (mitochondrial ribosomal protein L3)
- MRPL34 (mitochondrial ribosomal protein L34)
- MRPL32 (mitochondrial ribosomal protein L32)
- MRPL51 (mitochondrial ribosomal protein L51)
- MRPL43 (mitochondrial ribosomal protein L43)
- MRPS30 (mitochondrial ribosomal protein S30)
- MRPS18A (mitochondrial ribosomal protein S18A)
- MRPL15 (mitochondrial ribosomal protein L15)
- MRPL9 (mitochondrial ribosomal protein L9)
- MRPL44 (mitochondrial ribosomal protein L44)
- MRPL46 (mitochondrial ribosomal protein L46)
- MRPL13 (mitochondrial ribosomal protein L13)
- MRPL47 (mitochondrial ribosomal protein L47)
- MRPL4 (mitochondrial ribosomal protein L4)

Genes annotated directly: part of, IEA (11):
- LOC718640 (mitochondrial ribosomal protein L24)
- MRPL14 (mitochondrial ribosomal protein L14)
- MRPL35 (mitochondrial ribosomal protein L35)
- MRPL39 (mitochondrial ribosomal protein L39)
- SCRN2 (secernin 2)
- MRPL37 (mitochondrial ribosomal protein L37)
- MRPL10 (mitochondrial ribosomal protein L10)
- GADD45GIP1 (GADD45G interacting protein 1)
- MRPL57 (mitochondrial ribosomal protein L57)
- MRPL48 (mitochondrial ribosomal protein L48)
- MRPL55 (mitochondrial ribosomal protein L55)

Genes annotated directly: part of, IEA; IBA (5):
- MRPL38 (mitochondrial ribosomal protein L38)
- MRPL19 (mitochondrial ribosomal protein L19)
- MRPL40 (mitochondrial ribosomal protein L40)
- MRPL42 (mitochondrial ribosomal protein L42)
- MRPL52 (mitochondrial ribosomal protein L52)

Genes annotated directly: part of, IBA (6):
- MRPL23 (mitochondrial ribosomal protein L23)
- A0A1D5R394
- MRPL53 (mitochondrial ribosomal protein L53)
- MRPL1 (mitochondrial ribosomal protein L1)
- F7HF43
- F6XUU3
